negative regulation of synaptic vesicle exocytosis
Mus musculus, Gene Ontology annotations

Any process that stops, prevents or reduces the frequency, rate or extent of synaptic vesicle exocytosis.

Identifier: GO:2000301
Parent terms: is a negative regulation of regulated secretory pathway; is a regulation of synaptic vesicle exocytosis
Regulates: negatively regulates synaptic vesicle exocytosis
Child terms with annotated genes: negative regulation of calcium ion-dependent exocytosis of neurotransmitter (1)
Aspect: biological process
Evidence codes: IBA biological aspect of ancestor; IEA electronic annotation; IGI genetic interaction; IMP mutant phenotype; ISO sequence orthology; ISS sequence or structural similarity

Genes annotated directly (5):
- Braf (B-Raf proto-oncogene, serine/threonine kinase): acts upstream of or within, IMP (negatively regulates synaptic vesicle exocytosis) PMID:23616533
- Fmr1 (fragile X messenger ribonucleoprotein 1): involved in, ISS; ISO
- Rap1a (Rap1a member of RAS oncogene family): acts upstream of or within, IGI with Rap1b (negatively regulates synaptic vesicle exocytosis) PMID:23616533 | involved in, IBA; IEA
- Rap1b (RAS related protein 1b): acts upstream of or within, IGI with Rap1a PMID:23616533 | involved in, IBA; IEA
- Syt4 (synaptotagmin IV): involved in, IMP (occurs in hippocampal neuron; regulates transport of Bdnf) PMID:19448629

Further genes annotated to more specific terms (1):
- Cdk5 (cyclin dependent kinase 5)
